PMC11908325-media-2.xlsx-Table10_MR-Unnamed_7_NR3C2
Homo sapiens, Harmonizome dataset Rummagene Transcription Factor Associations 2026

Study: PMC11908325
Set type: transcription factor
Association: gene-transcription factor associations from automated text-mining of biomedical literature
Measurement: association by text-mining

Genes (907):
ABCA7, ABCB9, ABHD12B, ACP2, ACTR1B, ACTR5, ACYP1, ADAM10, ADAM17, ADCK5, ADCY8, AGAP5, AGFG2, AIG1, AKTIP, ALDH6A1, ALG12, ALMS1, AMFR, ANKRD16, ANKRD23, ANKRD36, ANKRD42, ANKRD44, ANKS1B,
ANO6, ANXA5, AP1M1, AP3S2, AP4M1, AP5B1, APC2, APH1B, APOBR, APOC2, APP, AREL1, ARFGEF3, ARHGAP1, ARHGAP30, ARHGAP44, ARID5B, ARL3, ARMH1, ARRDC2, AS3MT, ASH2L, ASPHD1, ASXL3, ATAD3A,
ATG13, ATG14, ATG16L1, ATP10B, ATP10D, ATP5F1B, ATP6V0A2, ATXN2L, AXIN1, B9D1, BAG4, BBIP1, BBX, BCL11B, BCL7C, BCL9L, BCLAF1, BDNF, BECN1, BIN1, BIN3, BLNK, BMP1, BMPR2, BOLA2,
BRCA1, BRI3BP, BRPF3, BTBD1, C19orf25, C1QTNF4, C6orf89, CA11, CA8, CABCOCO1, CACNA1B, CACNA1C, CACNA1I, CACNB2, CALN1, CAMK2D, CAMLG, CARF, CASP2, CASS4, CATSPER2, CC2D2A, CCAR2, CCDC134, CCDC158,
CCDC24, CCDC43, CCDC6, CCDC62, CCDC92, CCNK, CD14, CD2AP, CD2BP2, CD33, CD38, CD47, CD55, CDC123, CDC27, CDIPT, CDK10, CDK2AP1, CEBPZ, CEBPZOS, CELF1, CFAP74, CHGA, CHMP1A, CHRNE,
CHST12, CIAO1, CIAO2A, CIRBP, CKAP5, CLASP2, CLCN3, CLEC11A, CLEC19A, CLN3, CLP1, CLU, CNIH2, CNKSR1, CNNM4, CNOT1, CNOT12, CNOT7, CNTN4, CNTNAP1, COA8, COL20A1, COPA, COPE, CORO1A,
CPLX1, CPSF7, CR1, CRCP, CRELD2, CRLS1, CRTC1, CSMD1, CSRNP3, CSTPP1, CTF1, CTNNA2, CTNND1, CTSH, CUL3, CUL9, CYP27C1, CYP2D6, CYP7B1, CYTH1, DAGLA, DCC, DCLK3, DDHD2, DEDD,
DEF8, DEMA1, DENR, DESI1, DGKQ, DHX37, DLEU7, DLG2, DLGAP5, DMTN, DNAH10, DNAJA4, DNAJC18, DNPH1, DOC2A, DOCK2, DPYD, DRC4, DYRK1A, DYRK3, EFEMP2, EFNA5, EGFR, EIF1, EIF2AK4,
EIF2B2, EIF3C, EIF3D, EIF3G, ELK4, ELL, ELOVL7, ELP3, EMC8, ENTPD5, EP400, EPDR1, EPHX1, EPHX2, EPM2AIP1, EPN2, EPOR, ERBB2, ERBB4, ERCC8, ERGIC1, ERV3-1, ESR1, EXD3, EXOC4,
EXOC7, EZH1, FADS2, FAM114A2, FAM117B, FAM151B, FAM47E, FANCA, FBRS, FBXL20, FBXO2, FBXW11, FCER1G, FCF1, FCHSD1, FERMT2, FES, FGF11, FGF20, FGFR1, FGFRL1, FKBP10, FLRT1, FLVCR2, FNBP4,
FOS, FOXP1, FRMD5, FTCDNL1, FTL, FURIN, FUS, FUT9, FYN, G2E3, G6PC3, GALNS, GALNT10, GATAD2A, GCAT, GCH1, GDF15, GDI2, GFAP, GFPT1, GFPT2, GIGYF2, GIN1, GJD2, GLB1L2,
GLCCI1, GLOD4, GLYATL2, GMEB1, GMPR, GNE, GNG2, GNL3, GOLGA4, GOLGA6L4, GOLGA6L9, GPATCH8, GPBP1, GPM6A, GPNMB, GPR141, GPR65, GPRC5B, GRB2, GRN, GSDMB, GSTK1, GYS1, HAPLN4, HAT1,
HCFC2, HDAC2, HDAC3, HDAC5, HERC1, HIBADH, HIP1R, HIPK2, HR, HS3ST5, HSD17B1, HSPD1, HYCC1, HYKK, IAH1, ICA1L, IFT52, IFT57, IFT80, IGSF10, IGSF3, IGSF9B, IK, IKBIP, IL34,
IL36R, IL7, IMPG2, INAVA, INO80E, INPP5D, INTS12, INTS2, IQANK1, IQCE, IQCK, IRF3, ISYNA1, ITGA2B, ITGA8, ITGB1BP1, ITPK1, ITPKB, ITPRIPL1, JAK3, JAZF1, JPT1, JRK, KANSL3, KAT5,
KAT8, KCNB1, KCNG2, KCNIP3, KCNJ3, KCNK4, KCNQ5, KCTD13, KIAA2013, KIF21B, KIF5A, KLF12, KLHDC9, KLHL21, KLHL26, KLHL7, KMT2E, KMT5A, KMT5C, KNOP1, KNTC1, KPNB1, KRABD5, KTN1, KXD1,
L2HGDH, LAMTOR4, LAT, LCMT2, LCORL, LETM2, LIG1, LILRB2, LIN9, LLGL1, LMAN1, LMAN2L, LMF2, LPXN, LRP4, LRRC14, LRRC24, LRRC25, LRRC37A, LRRC37A2, LRRC43, LRRN3, LSM1, LSM14B, LSM7,
LTBP3, LUZP2, LYSET, LZTR1, MADD, MAEA, MAIP1, MAL, MALSU1, MAP1S, MAP4K4, MAPK1IP1L, MAPK3, MAPRE2, MAST3, MAU2, MBD3, MBLAC2, MBOAT7, MCCC1, MCHR1, MDK, MED10, MED12L, MED13,
MED19, METAP2, MEX3C, MFAP3, MFAP3L, MGAT1, MICALL2, MICU3, MIEF2, MINDY2, MIPOL1, MLH1, MLX, MLXIP, MOB3B, MOBP, MOV10L1, MPHOSPH9, MPP2, MRE11, MROH1, MRPL11, MRPS23, MRPS5, MRPS7,
MS4A4E, MSL1, MTCH2, MTHFS, MTRF1L, MTRFR, MVB12A, MVD, MYBBP1A, MYO15A, MYO1C, MYRF, MYT1L, NAGA, NAV1, NBEAL1, NCAPD3, NCK2, NDFIP2, NDRG4, NDUFA13, NDUFA2, NDUFA6, NDUFAF7, NDUFB3,
NDUFS2, NDUFS3, NEGR1, NEK4, NELFA, NENF, NFATC2IP, NGEF, NHSL1, NIN, NKAIN4, NMD3, NME8, NMI, NMT2, NOL12, NOL9, NOSIP, NPM3, NR1H2, NSF, NT5C2, NT5DC2, NT5DC3, NTM,
NUP160, NUP42, NYAP2, OARD1, OCEL1, OGFOD2, OSBPL2, OSBPL3, OSBPL7, P2RY12, P2RY14, PACS1, PAIP2, PAM, PARK7, PARP10, PBRM1, PBX1, PBX4, PC, PCCB, PCDH7, PCDHA10, PCDHB5, PCDHGA6,
PCDHGC3, PCGF3, PCGF5, PDCD4, PDE6D, PDE8A, PDIA3, PDLIM2, PEX13, PEX19, PEX7, PGAM5, PGAP3, PGBD5, PGPEP1, PGS1, PHACTR2, PHF21A, PHF5A, PHLDB3, PICALM, PIGT, PIK3R2, PILRA, PITPNM2,
PLAAT3, PLCH2, PLCL1, PLEKHA1, PLEKHA2, PLEKHH3, PLEKHO1, PLPP5, PLPPR2, PLXNA4, PLXNB2, PODXL, POFUT4, POLR2A, POLR2G, PPARGC1A, PPCS, PPIF, PPIL1, PPIP5K2, PPM1E, PPM1M, PPP1R13B, PPP1R15A, PPP1R16B,
PPP2CA, PPP2R3A, PPP3CC, PPP6R2, PRKCZ, PRKD3, PRLR, PRMT1, PRSS3, PSMC3, PSMD6, PTK2B, PTK7, PTMA, PTN, PTOV1, PTPMT1, PTPRF, PTPRJ, PTPRT, PTPRU, PYGL, QPCT, QPRT, R3HDM2,
R3HDM4, RAB11FIP3, RAB21, RAB29, RAB5B, RAB8B, RABEP1, RABEP2, RAD51B, RAE1, RANBP3, RANGRF, RASA1, RASA3, RASGEF1C, RBCK1, RBM26, RBM47, RBMS3, RBX1, RCBTB1, RCC1, RCOR2, RERE, RETREG3,
RFT1, RFTN2, RGS6, RHOH, RIMS1, RIN3, RIPOR3, RITA1, RMDN3, RNASEH2C, RNF38, RNF40, RNFT1, RNPS1, RO60, RORA, RPA1, RPL23, RPL27, RPL8, RPRD2, RPRML, RPS17, RPS6KL1, RPS9,
RTN4RL1, RUNDC1, RUNX3, RUSC2, SAP30L, SAR1B, SAXO4, SBNO1, SCAF1, SCARA3, SCFD1, SCIMP, SCRIB, SEC22B, SENP7, SEPHS2, SERHL2, SERPINF1, SERPINF2, SESN2, SETD6, SETDB2, SEZ6L2, SF1, SF3B1,
SFR1, SGF29, SH2B1, SH3GL2, SH3GL3, SH3RF1, SHARPIN, SHISA7, SHISA8, SHMT2, SIGLEC11, SKI, SKIC8, SLC13A3, SLC24A4, SLC25A17, SLC25A21, SLC25A38, SLC2A4RG, SLC33A2, SLC39A13, SLC45A1, SLC4A10, SLC4A7, SLC6A16,
SLCO4C1, SMG6, SMIM45, SNAP91, SNORC, SNRPD2, SNX19, SOCS4, SORBS3, SORCS3, SORL1, SPARCL1, SPATA2, SPATA2L, SPATA33, SPATS2L, SPCS1, SPG11, SPI1, SPIRE2, SPNS3, SPPL2A, SPTBN2, SPTSSB, SRA1,
SREBF2, SRF, SRPK1, SRPK2, SRR, SRRT, SSBP4, ST3GAL3, STAG3, STAMBP, STARD3, STAT3, STK39, STMN2, STMN3, STRC, STX1B, STX4, SUCNR1, SULT1A1, SULT1A2, SYNPR, SYS1, SYT12, SYT17,
TAOK2, TBC1D30, TBC1D5, TBC1D9B, TBK1, TBKBP1, TBL3, TBX6, TCAP, TCEA2, TDRD7, TECPR2, TEF, THOC7, THSD7A, TIMMDC1, TIPE1, TIPE3, TLR9, TM7SF2, TMA16, TMED2, TMED3, TMEM120B, TMEM131,
TMEM135, TMEM219, TMEM259, TMEM62, TMX1, TNFAIP2, TNFRSF13C, TNFRSF14, TNIP1, TNPO2, TNPO3, TOMM40, TOX, TOX3, TP53, TP53BP1, TPCN1, TPGS1, TPRKB, TPST1, TRABD, TRANK1, TRAPPC1, TRAPPC14, TRAPPC3,
TREM1, TRIM14, TRIM35, TRIM9, TRPM4, TRPM7, TRPT1, TRRAP, TSEN34, TSPAN14, TSR1, TSR3, TTLL1, TUBG2, TUBGCP4, TUBGCP6, TUFM, TXNDC15, TXNL1, TYW5, UBAP1, UBE2B, UBE2R2, UBR2, UFC1,
UFM1, UNC13A, UNC50, USP21, USP6NL, VAMP4, VANGL2, VASP, VAT1, VEGFB, VPS13D, VPS37B, VPS37C, VPS45, VPS51, VPS9D1, WBP1L, WBP2, WBP2NL, WDHD1, WDR12, WDR73, WDR76, WDR81, WWOX,
XPNPEP3, XPO7, XPOT, YIPF2, YJEFN3, YLPM1, YPEL1, YPEL3, YPEL4, YY1, ZBED4, ZBTB4, ZBTB48, ZC2HC1A, ZC3H3, ZCCHC8, ZDHHC5, ZFC3H1, ZFTRAF1, ZFYVE21, ZKSCAN1, ZMAT2, ZNF112, ZNF138, ZNF180,
ZNF202, ZNF232, ZNF234, ZNF235, ZNF273, ZNF276, ZNF281, ZNF285, ZNF34, ZNF385C, ZNF394, ZNF425, ZNF45, ZNF506, ZNF557, ZNF561, ZNF652, ZNF653, ZNF664, ZNF668, ZNF688, ZNF7, ZNF737, ZNF785, ZNF823,
ZNHIT2, ZSCAN2, ZSCAN21, ZSCAN29, ZSWIM6, ZYX, ZZEF1
